Set: Response to Interleukin-6 (GO:0070741)
Species: Homo sapiens
Database: Enrichr library GO Biological Process 2026
Set type: genes annotated to a Gene Ontology biological process
Resource: http://www.geneontology.org/

Genes (15):
- CHI3L1 (chitinase 3 like 1)
- CITED1 (Cbp/p300 interacting transactivator with ED-rich tail 1)
- CRIPTO (cripto, EGF-CFC family member)
- FCAR (Fc alpha receptor)
- FOXA2 (forkhead box A2)
- NFKB1 (nuclear factor kappa B subunit 1)
- PHB1 (prohibitin 1)
- PID1 (phosphotyrosine interaction domain containing 1)
- PTGIS (prostaglandin I2 synthase)
- PTPRT (protein tyrosine phosphatase receptor type T)
- RELA (RELA proto-oncogene, NF-kB subunit)
- SBNO2 (strawberry notch homolog 2)
- SELPLG (selectin P ligand)
- ST3GAL6 (ST3 beta-galactoside alpha-2,3-sialyltransferase 6)
- STAT4 (signal transducer and activator of transcription 4)
